Organism: Homo sapiens
Source: Enrichr library PFOCR Pathways 2023
Set type: genes read from a pathway figure of a published paper
Resource: https://pfocr.wikipathways.org/

Genes (22):
- DSP (desmoplakin)
- RELA (RELA proto-oncogene, NF-kB subunit)
- SRC (SRC proto-oncogene, non-receptor tyrosine kinase)
- EPHB2 (EPH receptor B2)
- SRI (sorcin)
- MPRIP (myosin phosphatase Rho interacting protein)
- ATXN2 (ataxin 2)
- AHNAK (AHNAK nucleoprotein)
- CRK (CRK proto-oncogene, adaptor protein)
- FLNB (filamin B)
- LDHA (lactate dehydrogenase A)
- SDCBP (syndecan binding protein)
- LPP (LIM domain containing preferred translocation partner in lipoma)
- EGFR (epidermal growth factor receptor)
- LSR (lipolysis stimulated lipoprotein receptor)
- CDCA2 (cell division cycle associated 2)
- MT-CO2 (mitochondrially encoded cytochrome c oxidase II)
- PXN (paxillin)
- VASP (vasodilator stimulated phosphoprotein)
- DSG2 (desmoglein 2)
- ARF4 (ARF GTPase 4)
- JUP (junction plakoglobin)

Set: PMC6826402 F1
Study: PMC6826402
